Spondylitis
Homo sapiens, Harmonizome dataset DISEASES Text-mining Gene-Disease Association Evidence Scores 2025

Set type: disease
Association: gene-disease associations from automated text-mining of biomedical literature
Measurement: association by text-mining

Genes (155):
CRP IL17A TNF ERAP1 SAA2 SAA1 IL23R HLA-B IL22 IL6 HLA-C ACAN IFNG SOST IL17F CD4 IL23A IL1B DKK1 MRAP ERAP2 TNFSF11 IL1A CD8A IL17RA
KIR3DL2 IL10 ALB IL25 SYNJ2BP ANTXR2 TNFRSF10A TYK2 DYNLT1 B2M CARD9 PDE4A ANKH IL4 TNFRSF1A IL1R2 GPT IL2 JAK1 HLA-DRB1 STAT3 CXCL8 MMP3 IL17D ZAP70
CSF2 TLR4 NOD2 RORC TNFRSF11B IL17C TGFB1 IL17RC CD80 CCL20 BGLAP CREG1 IL12RB1 JAK2 IL6R KIF21B JAK3 HLA-A IL17B CLEC7A TRAF3IP2 TNFAIP3 IL38 CCL2 PRTN3
CAMP CXCL1 IL1RN LCE3B TNIP1 IL18 PTH LCE3A IL13 TNFRSF1B BMP2 TLR2 CXCL10 IL26 FOXP3 PDE6B LCE3C CD68 PTGS2 SP7 TBX21 MEFV IL36RN IL7 CD28
RUNX2 IL36R CD163 PTPN22 WBP2NL STAT1 ADA CCR6 SNAPC4 PTGIS NELFCD NFKB1 INS IL9 SLC35D2 IL15 CARD14 HP IL17RE CTLA4 CCRL2 MYD88 INHA JUN C12orf57
TRADD CSF3 ANO6 KIR3DL1 RUNX3 CKB DKK2 LNPEP MMP13 CTSK CKMT2 CKMT1B TNFSF15 CKM HAPLN1 COL2A1 C6orf47 CTNNB1 MPO DAZL NPEPPS DKK4 IL1R1 FBXL19 WIPF3
CD1D IL33 F2 CD1C PTGER4
